# RPL2A

Organism: Saccharomyces cerevisiae
Source: YeastEnrichr library PPI Hubs BioGRID 2018
Set type: interaction partners of the named gene

Genes (112):
ADA2 ADE3 ARX1 BRE5 BUD20 CRM1 CYC8 DBP2 DED1 DHH1 DSN1 ECM29 EDE1 FUN12 GCN5 GIS2 HCA4 HFI1 HSP82 HYP2 IMD3 IPI1 IPP1 KCS1 LSG1
MAK21 MIS1 MRT4 NOC4 NOG1 NOG2 NOP13 NOP2 NOP4 NOP7 NUG1 NUP100 NUP42 PHO91 PSA1 PUF2 PWP2 RAT1 REF2 RIX1 RIX7 RKR1 RLP7 RPB3 RPL10
RPL11B RPL12A RPL13A RPL13B RPL15A RPL16A RPL16B RPL17A RPL18A RPL20A RPL24A RPL25 RPL27A RPL28 RPL3 RPL33A RPL36B RPL4A RPL6A RPL7A RPL7B RPL8B RPP0 RPS14B RPS22B
RPS3 RQC2 RRP17 RVB1 RVB2 SAM50 SBP1 SCD6 SCP160 SGF73 SHM1 SHR3 SLF1 SMT3 SMU2 SNL1 SPB4 SPT20 SPT7 SRO9 SSA1 SSB1 SSB2 SSC1 SUS1
TAF12 TAF5 TAF6 TAF9 TIF6 TMA108 TMA46 UBP3 ULP2 URA7 VAM6 YET3
